Set: rectal prolapse
Species: Homo sapiens
Database: Harmonizome dataset DISEASES Text-mining Gene-Disease Association Evidence Scores
Set type: disease
Association: gene-disease associations from automated text-mining of biomedical literature
Measurement: association by text-mining

Genes (52):
APOLD1, FREM1, TADA3, RAPH1, DYM, EFEMP2, LAX1, PLCH2, FBLN1, FBLN5, OPRL1, EFEMP1, CFTR, SNRPD1, PPP4C, ELAVL3, BMPR1A, NCOA1, PITX1, TNFRSF18, NDUFA5, CELA1, FUT2, CELA3B, PLAU,
NDUFS7, ITGAE, LARS1, PLA2G2A, FBL, GATA4, PYY, RAG2, LCT, FBLL1, ACE2, IRF6, GLUL, RELA, GAA, CYGB, NELFCD, ATP12A, ATP4A, PLG, PTEN, TGFB2, PRRC2A, MMP8, AHR,
MRAP, TLR9
